microRNA set: EXOC2
Species: Homo sapiens
Database: miEAA, NPInter mature

microRNAs (2):
- hsa-miR-615-3p
- hsa-miR-30d-3p
